Organism: Gallus gallus
Source: Gene Ontology annotations
Aspect: biological process
Evidence codes: IEA electronic annotation

Genes annotated directly (1):
- CNTNAP1 (contactin associated protein 1): involved in, IEA

GO term: protein localization to juxtaparanode region of axon
Any process in which a protein is transported to, or maintained at, the juxtaparanode region of an axon.
Identifier: GO:0071205
Synonyms: protein localisation to juxtaparanode region of axon
Parent terms: is a protein localization to axon
